Organism: Homo sapiens
Source: Gene Ontology annotations
Aspect: biological process
Evidence codes: IDA direct assay; IEA electronic annotation; ISS sequence or structural similarity

Genes annotated directly (5):
- ATP7A (ATPase copper transporting alpha): involved in, ISS
- IL12B (interleukin 12B): involved in, IDA PMID:1673147
- PDP2 (pyruvate dehydrogenase phosphatase catalytic subunit 2): involved in, ISS; IEA
- PTGER4 (prostaglandin E receptor 4): involved in, ISS
- RORC (RAR related orphan receptor C): involved in, ISS

Further genes annotated to more specific terms (53):
- PSMB9 (proteasome 20S subunit beta 9)
- PSMA6 (proteasome 20S subunit alpha 6)
- PIK3R1 (phosphoinositide-3-kinase regulatory subunit 1)
- IL10 (interleukin 10)
- PSMB3 (proteasome 20S subunit beta 3)
- PSMA2 (proteasome 20S subunit alpha 2)
- PSMA5 (proteasome 20S subunit alpha 5)
- TBK1 (TANK binding kinase 1)
- RORA (RAR related orphan receptor A)
- LEF1 (lymphoid enhancer binding factor 1)
- SPN (sialophorin)
- ICOSLG (inducible T cell costimulator ligand)
- PSMB4 (proteasome 20S subunit beta 4)
- ENTPD7 (ectonucleoside triphosphate diphosphohydrolase 7)
- PSMB10 (proteasome 20S subunit beta 10)
- BATF (basic leucine zipper ATF-like transcription factor)
- MYB (MYB proto-oncogene, transcription factor)
- ASCL2 (achaete-scute family bHLH transcription factor 2)
- IL6 (interleukin 6)
- CRACR2A (calcium release activated channel regulator 2A)
- PSMA4 (proteasome 20S subunit alpha 4)
- GATA3 (GATA binding protein 3)
- TBX21 (T-box transcription factor 21)
- TMEM98 (transmembrane protein 98)
- ZFPM1 (zinc finger protein, FOG family member 1)
- PSMB2 (proteasome 20S subunit beta 2)
- PSMB1 (proteasome 20S subunit beta 1)
- IL21 (interleukin 21)
- LY9 (lymphocyte antigen 9)
- NFKBIZ (NFKB inhibitor zeta)
- IL18RAP (interleukin 18 receptor accessory protein)
- SEMA4A (semaphorin 4A)
- ICOS (inducible T cell costimulator)
- IL6ST (interleukin 6 cytokine family signal transducer)
- SLAMF6 (SLAM family member 6)
- STAT4 (signal transducer and activator of transcription 4)
- IL6R (interleukin 6 receptor)
- PSMA1 (proteasome 20S subunit alpha 1)
- STAT3 (signal transducer and activator of transcription 3)
- JAK1 (Janus kinase 1)
- MTOR (mechanistic target of rapamycin kinase)
- MEN1 (menin 1)
- KMT2A (lysine methyltransferase 2A)
- FOXP1 (forkhead box P1)
- IL18R1 (interleukin 18 receptor 1)
- IRF4 (interferon regulatory factor 4)
- HMGB1 (high mobility group box 1)
- PSMA7 (proteasome 20S subunit alpha 7)
- PSMA3 (proteasome 20S subunit alpha 3)
- SOCS3 (suppressor of cytokine signaling 3)
- GPR183 (G protein-coupled receptor 183)
- IL18 (interleukin 18)
- PSMB8 (proteasome 20S subunit beta 8)

GO term: T-helper cell differentiation
The process in which a relatively unspecialized thymocyte acquires specialized features of a T-helper cell.
Identifier: GO:0042093
Synonyms: helper T cell differentiation
Parent terms: is a CD4-positive, alpha-beta T cell differentiation
Child terms with annotated genes: T-helper cell lineage commitment (14); T-helper 1 cell differentiation (28); T-helper 2 cell differentiation (5); T follicular helper cell differentiation (9); T-helper 17 cell differentiation (28)
